Organism: Drosophila melanogaster
Source: Gene Ontology annotations
Aspect: molecular function
Evidence codes: IBA biological aspect of ancestor; IDA direct assay

Genes annotated directly (2):
- Ncc69: enables, IDA PMID:19828839; IDA PMID:21125654; IBA
- NKCC: enables, IBA

GO term: sodium:potassium:chloride symporter activity
Enables the transfer of a solute or solutes from one side of a membrane to the other according to the reaction: Na+(out) + K+(out) + Cl-(out) = Na+(in) + K+(in) + Cl-(in).
Identifier: GO:0008511
Synonyms: sodium/potassium/chloride symporter activity
Parent terms: is a potassium:sodium symporter activity; is a sodium:chloride symporter activity; is a potassium:chloride symporter activity
